positive regulation of collagen metabolic process
Homo sapiens, Harmonizome dataset GO Biological Process Annotations 2025

Any process that increases the frequency, rate or extent of the chemical reactions and pathways resulting in the metabolism of collagen, any of a group of fibrous proteins of very high tensile strength that form the main component of connective tissue in animals. (Gene Ontology, GO_0010714)

Link: http://amigo.geneontology.org/amigo/term/GO:0010714
Set type: biological process
Association: gene-biological process associations from curated gene annotations
Measurement: association by literature curation

Genes (18):
AMELX BMP4 CREB3L1 F2R HDAC2 LARP6 PRDX5 RGCC RUNX1 SCX SERPINF2 SUCO TGFB1 TGFB3 TTF2 VIM VSIR WNT4
